microRNA: mmu-miR-7216-3p
Species: Mus musculus
Database: DIANA-TarBase v9

Targets supported by HITS-CLIP (4):
Mphosph10, Kif5b, Map3k14, Scd2
